# RNA accumulation: decreased (KP1019)

Organism: Saccharomyces cerevisiae S288C
Source: Saccharomyces Genome Database phenotype annotations

Genes whose perturbation gives this phenotype (2):
- DDC1 (Ddc1p): null, classical genetics, induction of RNR3 expression, a downstream effector of the DNA damage response, is blocked in the nu PMID:32329475
- DUN1 (serine/threonine protein kinase DUN1): null, classical genetics, induction of RNR3 expression, a downstream effector of the DNA damage response, is blocked in the nu PMID:32329475

Parent terms: is a RNA accumulation: decreased
